Set: ommochrome metabolic process (GO:0046152)
Species: Caenorhabditis elegans
Database: WormEnrichr library Coexpression Predicted GO Biological Process 2018
Set type: genes predicted for the term from their co-expression with genes already linked to it

Genes (200):
abt-1, abt-5, abt-6, acdh-8, acl-13, alg-3, alg-4, anp-1, ant-1.3, ant-1.4, B0207.7, B0218.5, B0524.2, C02G6.2, C03C10.2, C05C12.1, C06A8.6, C08F8.6, C09D4.3, C10G11.8, C14A4.13, C14C10.1, C18H7.4, C25A8.5, C27A7.5,
C27D6.11, C27D8.1, C28A5.6, C28F5.4, C33F10.12, C34B2.3, C35E7.10, C49C8.1, C50F4.10, C55B7.10, C55C3.4, C56A3.8, C56G2.5, catp-4, cbs-2, cdc-25.4, clp-3, clp-6, cnnm-4, cnnm-5, cpb-1, cpb-2, cyc-2.2, cyn-2, cysl-4,
D2024.1, D2045.5, dhhc-12, dot-1.3, ect-2, elo-7, elo-8, F21F3.2, F22B3.8, F23C8.7, F23C8.8, F25F2.1, F26A1.3, F26A1.4, F26E4.5, F32B4.2, F33D11.7, F35C11.3, F36H12.9, F37A4.5, F38E1.3, F41G3.5, F53C3.1, F56F4.3, F57B9.8,
F59A3.8, F59A6.4, fer-1, fis-1, fog-3, frk-1, gcy-2, glna-3, glo-4, gskl-2, gsp-3, gsp-4, H05L14.1, hcp-2, hecw-1, his-70, hsp-4, immt-2, K06H7.8, K07A3.3, K09B11.5, K09E4.1, K11C4.1, kin-21, kin-24,
kin-26, kin-35, kin-5, kmo-2, M05D6.1, M7.7, marc-1, marc-2, mib-1, mps-3, msp-38, msp-77, nape-2, ncr-2, nkb-2, pck-3, R05H5.4, R10D12.10, R11E3.1, R13H9.6, rnh-1.1, rpn-6.2, scrm-5, scrm-6, scrm-7,
scrm-8, snf-10, snf-2, snf-5, snf-7, snf-9, spe-10, spe-12, spe-15, spe-17, spe-19, spe-21, spe-4, spe-41, spe-5, spe-55, spe-6, spe-8, sulp-6, T05A7.6, T05C12.1, T05F1.8, T06C10.3, T09B4.7, T11F8.4,
T15B12.2, T19D12.5, T21G5.1, T25B9.4, T25B9.5, tag-191, tag-314, tag-344, tat-3, ttbk-2.1, ttbk-2.2, ttbk-8.1, ttbk-8.2, twk-37, uggt-2, W01B6.5, W02B12.12, W03A5.1, W03G9.5, W06F12.3, wht-4, wht-5, wht-6, wht-8, Y106G6D.4,
Y106G6E.1, Y116A8C.24, Y38H8A.4, Y39G8C.2, Y43C5B.2, Y47G6A.13, Y52D5A.2, Y65B4A.9, Y69E1A.3, Y69F12A.1, Y71F9AL.2, Y71G12B.27, Y92H12A.2, ZC581.2, ZC581.7, ZK1251.3, ZK354.2, ZK354.6, ZK507.1, ZK507.3, ZK596.2, ZK622.1, ZK666.8, ZK945.8, ZK970.8
